Phenotype: abnormal endolymph physiology
Species: Mus musculus
Database: Mouse Genome Informatics, Mammalian Phenotype annotations of single-gene genotypes
Description: any alteration in the normal production (volume) or ionic homeostasis of the fluid contained within the membranous labyrinth of the inner ear; unlike perilymph, endolymph resembles intracellular fluid in composition and has a high concentration of potassium ion and a low concentration of sodium ion
Identifier: MP:0004885
Synonyms: abnormal endolympha; abnormal Scarpa's fluid; abnormal Scarpa's liquor
Parent terms: is a abnormal ear physiology
Child terms with annotated genes: increased endolymph production (1); decreased endolymph production (1); abnormal vestibular endolymph physiology (2); abnormal cochlear endolymph physiology (24)

Genes whose perturbation gives this phenotype (2):
- Cachd1 (cache domain containing 1): Cachd1<em1Kjn>/Cachd1<em1Kjn> PMID:34388681
- Efnb2 (ephrin B2): Efnb2<tm1.1Henk>/Efnb2<+> PMID:17158005; Efnb2<tm1Henk>/Efnb2<+> PMID:17158005

Further genes annotated to more specific terms (23):
- Atp6v0a4 (ATPase, H+ transporting, lysosomal V0 subunit A4)
- Atp6v1b1 (ATPase, H+ transporting, lysosomal V1 subunit B1)
- Cldn11 (claudin 11)
- Espn (espin)
- Fbxo11 (F-box protein 11)
- Fgfr1 (fibroblast growth factor receptor 1)
- Foxi1 (forkhead box I1)
- Gjb6 (gap junction protein, beta 6)
- Grid1 (glutamate receptor, ionotropic, delta 1)
- Hgf (hepatocyte growth factor)
- Ildr1 (immunoglobulin-like domain containing receptor 1)
- Kcnj10 (potassium inwardly-rectifying channel, subfamily J, member 10)
- Kit (Kit proto-oncogene receptor tyrosine kinase)
- Pou1f1 (POU domain, class 1, transcription factor 1)
- Pou3f4 (POU domain, class 3, transcription factor 4)
- S1pr2 (sphingosine-1-phosphate receptor 2)
- Scarb2 (scavenger receptor class B, member 2)
- Slc12a6 (solute carrier family 12, member 6)
- Slc26a4 (solute carrier family 26, member 4)
- Slc4a11 (solute carrier family 4, sodium bicarbonate transporter-like, member 11)
- Tyrp1 (tyrosinase-related protein 1)
- Usp53 (ubiquitin specific peptidase 53)
- Wfs1 (wolframin ER transmembrane glycoprotein)
